# virus maturation

Organism: Gallus gallus
Source: Gene Ontology annotations
Aspect: biological process
Evidence codes: IBA biological aspect of ancestor; IEA electronic annotation

The refolding and structural rearrangements of virion parts to transition from the intermediate virion to the more mature virion. Maturation usually involves proteolysis events and changes in the folding of the virion proteins. Can occur inside the host cell or after release.

Genes annotated directly (2):
- MVB12A (multivesicular body subunit 12A): involved in, IBA
- MVB12B (multivesicular body subunit 12B): involved in, IBA; IEA

Identifier: GO:0019075
Synonyms: viral maturation
Parent terms: is a viral process; part of viral life cycle
